abnormal blood vessel endothelium morphology
Mus musculus (genes given as human orthologs), Harmonizome dataset MPO Gene-Phenotype Associations

any structural anomaly of the thin layer of flat cells that line the blood vessels and form a barrier between circulating blood in the lumen and the rest of the vessel wall (Mammalian Phenotype Ontology, MP_0009489)

Link: http://www.informatics.jax.org/searches/Phat.cgi?id=MP:0009489
Set type: phenotype
Association: gene-phenotype associations from phenotyping studies of knockout mice
Measurement: association by various assays depending on phenotype

Genes (51):
SELP CAVIN2 MDK NOS3 GIT1 ITGB8 PDGFRB CAVIN1 CD44 PPARA HDAC7 NGF RECK ANGPT1 CD40LG PLVAP PDGFB PLOD3 SOX18 RASIP1 PTPN12 SMAD5 FLT1 QKI ADAM19
ISL1 ADM CCM2 KLF2 S1PR1 MGAT1 TIE1 BRAF CREBBP RARB CAV1 TEK COL15A1 SHC1 GATA2 VEGFA FOLH1 CLIC4 ARHGEF26 PSAP BCL2 PTPRJ VEZF1 PSEN1 C1GALT1
MAPK7
